# Lung_LopezRio06_35genes

Organism: Homo sapiens
Source: GeneSigDB
Tissue: Lung
Study organism: Human
Platform: affy_U133A
Source paper: PMID 16540645, Table41

Table 4. MSKCC prognostic classifier

Genes (29):
ACOT7, ALDH1A2, ALDH2, AURKA, AURKB, BIRC5, BTG2, CCND1, CDC25C, CFI, DCLRE1B, FLNB, HP, JPT1, KIF4A, LGALS8, MBOAT2, MELK, MRGBP, NCAPH, NR4A2, PIMREG, PLXNA3, PTTG3P, RARRES1,
ST6GAL1, STK39, TRIP13, WT1
